ZNF239 (zinc finger protein 239)
Homo sapiens, ChEA3 tissue library, retina

Content: genes co-expressed with the factor in samples of this tissue

Co-expressed genes (300):
TATDN2P2 ZFP69 CTD-2083E4.5 LAP3P1 OSTCP8 RAB5CP1 RP11-30L15.4 RP1-145M24.1 GPR52 RP11-384B12.3 AC021876.4 HSPA8P15 FAM186B ZFP69B AC008810.1 AL135745.1 RP11-345I18.4 RP11-133N21.7 HNRNPA1P49 RP11-275F13.3 SETP10 RP4-814D15.1 RP11-17G11.1 RP11-288K12.1 MMP17
CHCHD4P5 ZNF652P1 AC090945.1 PHKA1P1 PRIM1 RP11-956A19.1 RP5-1142J19.2 ZNF485 NUDT13 FASTKD3 RP11-536L3.4 SPDYE8 RP11-506H20.2 RP11-201O14.2 XPO5 PFN1P8 RP3-348I23.3 RP1-179N16.3 AC064850.4 RP11-211A18.2 TAF1A ZDHHC23 EXOSC10 RP11-5A11.2 NUP160
SRP72P2 CNTF MDN1 AURKAP1 RP11-397P13.6 BRD7P4 ANAPC10P1 RPL23AP50 RP13-1056D16.2 RP4-809F4.1 POLR1B CTB-20D2.1 PHB1P12 AP004290.1 CTD-2010I16.1 GEMIN5 NHEJ1 RP5-966M1.7 RP11-18B3.2 RP11-2H8.4 RP11-1070A24.1 RP11-271C24.3 AC124914.3 RP11-101O6.2 CENPP
RP11-453E17.3 RP11-210N13.1 NUTM2B RP11-216N14.7 RP3-476K8.4 RP11-473O4.1 PPAT MRPL35P3 RPL34P6 POLE2 MRPS6P2 RP11-801G16.2 RP11-474D14.2 CCDC17 EEF1B2P7 RP4-800M22.2 RPS16P5 CAPRIN1 RP11-451F14.1 ST13P14 RP4-814D15.2 CTD-2062A1.2 HEATR1 CTD-2248H3.1 RIMKLBP2
ANKRD61 WDR75 RP11-117N2.2 ZNF35 RP11-288H12.3 PRMT1P1 ZBTB8OSP1 KNOP1P2 CRYZP1 ZC3HC1 HNRNPRP1 RP5-916O11.3 RP11-430C7.2 ETF1P2 RP11-1174L13.2 TUBA3D C1orf174 RP11-333E13.2 EDDM3CP AC004893.10 RP11-95I19.2 ATP8A2P2 RP1-261D10.1 RP11-834C11.7 DCAF4
ACTG1P20 PRORSD1P RP11-680L20.1 GPHRA RP11-491H9.4 RCC2 RP1-228P16.1 RP11-160A9.3 AP000662.9 FANCC SETP5 RP4-800M22.4 RPL7P25 DNA2 CISH RP11-456P18.2 RP11-532F6.2 RP11-723O4.6 ATXN7L1 ZNF852 RP11-114F3.5 RP11-474L11.5 BTF3L4P2 INTS7 AC005042.2
AC018442.1 RNF32 ANAPC1 CLDN20 CRIPTOP5 WTAP DSCC1 SUGT1P2 RP11-384B12.2 HSPA8P3 RP11-381E24.1 RP11-573M3.3 RP3-468K18.6 SPDYA WDHD1 BNIP3P42 TRAIP RP11-201O14.1 CTPS1 MAPK6P3 LDHAL6FP FIGNL1 ZNF696 IFIT1P1 FAM217A
NUTM2D RP11-746P2.3 PRELID1P3 POLR3DP1 PMS2P1 KRT18P31 ATPSCKMT COQ10BP2 RP11-351O1.4 HYLS1 DNAJC19P6 WDR70 DDX18P5 OFD1P17 RP11-27I1.4 CTB-2L9.1 BPHL RP4-682C21.2 TP73 RP11-603K19.1 RPS2P41 RBM22P4 DCLRE1B PUS7 NDUFA8P1
GNL3LP1 RP11-767N6.2 NUDT19P4 RP11-312B8.2 H2AC10P ACRV1 UBE2FP3 RP11-568G11.5 TAS2R19 AC012066.1 TAS2R18P RPL23AP30 HMGN1P8 ABT1P1 RP11-586E1.1 RP5-1173P7.1 RP11-21M7.2 AP004289.2 SMARCC1 RP11-508N12.3 SRMP2 TAS2R15P FCF1P5 RP11-109N23.5 GTF2H2C
NCBP1 EMC3-AS1 AC012358.4 RP11-211A18.1 RP11-484D2.3 RP11-767L7.1 PHB1P19 H2BC6 RP4-591B8.2 HUS1 RP1-99E18.2 RP11-378J18.6 BAZ1A AC005154.8 TAS2R50 RP11-627K11.3 RP11-673D15.8 RPS20P4 PIGCP1 OSTCP1 NUP188 RP11-804H8.5 TAS2R63P SUMO2P14 CICP16
PELI1 CHMP4BP1 ZSCAN12P1 RP11-397P13.7 NLN SNRNP40 SLC38A9 NUDT5 RP11-366M4.11 RPL12P31 TRA2B EGLN3P1 RP11-63K6.1 EXO5 RPL5P4 PABPC1P1 CYCSP29 FRG1KP SUV39H2 PFN1P2 H2BC14 RP11-2J18.1 KIF24 RP11-317B17.4 RP11-5A11.1
ZHX1-C8orf76 CSNK2A3 AC083875.2 DPRXP1 CEPT1 EXO1 RP11-39E3.4 AP004289.1 AC007256.5 RP11-188C12.2 MSTO2P RP11-539G18.1 RP11-119H12.4 RPS20P15 FXNP2 HNRNPA1P68 B4GALNT3 FOXN2 AC011406.2 RP11-365D23.2 TAS2R31 CYCSP10 RNF138P1 METAP1D ELOCP19
